# TNFRSF10D

Organism: Homo sapiens
Source: miEAA, NPInter mature

microRNAs (43):
hsa-miR-561-3p, hsa-miR-4327, hsa-miR-147b-3p, hsa-miR-548x-3p, hsa-miR-335-3p, hsa-miR-936, hsa-miR-141-3p, hsa-miR-329-3p, hsa-miR-548d-3p, hsa-miR-30c-1-3p, hsa-miR-30a-3p, hsa-miR-21-3p, hsa-miR-7-2-3p, hsa-miR-302a-3p, hsa-miR-520a-3p, hsa-miR-3171, hsa-miR-551b-3p, hsa-miR-519c-3p, hsa-miR-4289, hsa-miR-548u, hsa-miR-548p, hsa-miR-29a-3p, hsa-miR-519b-3p, hsa-miR-556-3p, hsa-miR-4309,
hsa-miR-93-3p, hsa-miR-7-1-3p, hsa-miR-30d-3p, hsa-miR-629-3p, hsa-miR-3127-5p, hsa-miR-30b-3p, hsa-miR-545-3p, hsa-miR-362-3p, hsa-miR-873-5p, hsa-miR-200a-3p, hsa-miR-590-3p, hsa-miR-519a-3p, hsa-miR-3161, hsa-miR-330-3p, hsa-miR-30e-3p, hsa-miR-640, hsa-miR-1470, hsa-miR-20b-3p
